# Zfp583 (zinc finger protein 583)

Organism: Mus musculus
Source: DoRothEA, low-confidence levels D and E
Confidence scale: A (highest, curated) to E (lowest, predicted from motifs or co-expression)

Confidence E, positive mode of regulation (73):
Zc3h10, Vps13c, Eid1, Utp25, Cibar1, Smarce1, Cgrrf1, Ppp2r3c, Zfp37, Dnal1, Ddx50, Ube2q2, Cep120, Trim44, Ngly1, Ccdc82, Yae1d1, Arl14ep, Zfp74, Gemin5, Msantd4, Ap4s1, Bod1, Zc3h12c, Ints12,
Plekha3, Ppp4r3b, Cwc22, Myef2, Bmi1, Gosr1, Utp23, Snapc5, Mettl16, Ccpg1, Sec22c, Ap1s2, Prdm4, Cul1, Csrnp2, Esf1, Gtf2h1, Txndc15, Lyrm2, Znhit6, Spart, Lrrc49, Mtmr9, Ift38, Cfap36,
Terf2, Nup35, Ice1, Zfp9, Thap12, Terf1, Pcnp, Zfp354c, Wdr35, Zmynd11, Zfp146, Fam20b, Tor1aip1, Ankrd40, Zfp28, Zfp239, Taf3, Asnsd1, Eif5a2, Tyw3, Iftap, Zfp39, Rabep1
